PMC3660257-pone.0064271.s002.xlsx-Sheet1-AATK AATK
Homo sapiens, Enrichr library Rummagene kinases

Study: PMC3660257
Set type: gene sets mined from supplementary tables of open-access papers
Resource: https://rummagene.com/

Genes (182):
VHL EZH2 MSH2 BCL2 GATA3 STAT3 KIT STAT1 CYLD ACVR2A NOTCH1 NPM1 BRAF SPP1 GNAS PIK3CA ELK1 STK11IP FOXL2 FGFR2 SUFU TEK ABL1 MET SMO
PARP1 PTGS2 BRCA1 GATA2 FANCE ERCC3 ENG MSH6 MAFB MLH3 LCK EPM2A SMAD2 EP300 REL NFKB2 EPHA1 ERCC2 RET CSMD3 MAF PTEN CCND1 TLX3 STK11
KMT2A MYH9 SH3GL1 AXIN2 NTRK3 HNF1A PMS1 TGFBR1 BUB1B SYK ERCC4 CEBPA PDGFRA ATM RARA PTK7 MYCN VEGFA PML MEN1 FGFR3 CARD11 CREBBP XPC TAF1L
MYH11 WRN BCL10 NF1 FLI1 CREB1 OBSCN FBXW7 CHEK2 KRAS MDM2 IL21R PIK3R1 EXT1 TGFBR2 PALB2 WAS CDKN2A BMPR1A ERCC5 BRIP1 NF2 NTRK1 TSC2 TAF15
SPTAN1 APC GPC3 NRAS CDX2 NSD2 SMAD4 TOP1 CDH1 RAD51B SMARCB1 FANCF ELN CSF1R IL6ST AKT1 MAP2K4 RYR1 FOXN1 HIP1 TAF1 TOP2A PRKAR1A WT1 IDH1
MMP14 CSF1 FANCC MLH1 TLX1 EGFR EXT2 BLM RASSF1 AKT2 HRAS TGFA CDK6 PLAG1 MUSK XPA JAK1 EWSR1 FGFR1 ALK JAK3 PTPN11 JAK2 PMS2 BRCA2
TTN PRDM16 PHOX2B ITK PIM1 CDKN1B RB1 TSC1 DCC CTNNB1 CDK4 CBL ERCC1 MPL TP53 GATA1 MUTYH TRRAP RUNX1 SRC FLT3 RECQL4 RAF1 EPHB1 NEK11
ROS1 ROR1 BCL9 FANCA PDGFRB ERBB2 ABL2
